zinc ion binding (GO:0008270)
Danio rerio, FishEnrichr library GO Molecular Function 2018

Set type: genes annotated to a Gene Ontology molecular function

Genes (70):
sec23b, usp33, fezf2, erap1b, gda, rag1, npepps, crip1, alad, sod3a, mmp14b, lancl1, enpep, usp16, ada, blm, siah1, gch1, hvcn1, qpct, sufu, si:ch211-276a23, egr1, atad3, uhrf1,
snai1a, erap2, si:ch211-106j24, asah2, sirt5, sap30l, rnf8, polr2l, cdab, qpctlb, sod3b, zic1, hdac10, thap11, mmp14a, arih1l, litaf, zdhhc15b, gch2, lnpep, anpepb.1, glra1, qpctla, sec23a, zgc:103586,
erap1a, vps29, apip, trhde, phf2, rabif, lactb2, tll1, rag2, arih1, sod1, ada2a, samhd1a, drl, rps29, slc39a1, ccs, hdac6, anpepa, rgn
